gamma-glutamylcyclotransferase activity
Danio rerio, Gene Ontology annotations

Catalysis of the reaction: (5-L-glutamyl)-L-amino acid = 5-oxoproline + L-amino acid.

Identifier: GO:0003839
Synonyms: (5-L-glutamyl)-L-amino-acid 5-glutamyltransferase (cyclizing); gamma-glutamyl-amino acid cyclotransferase activity; gamma-L-glutamylcyclotransferase activity; L-glutamic cyclase activity
Parent terms: is a amidine-lyase activity
Aspect: molecular function
Evidence codes: IBA biological aspect of ancestor; IEA electronic annotation

Genes annotated directly (1):
- ggcta (gamma-glutamylcyclotransferase a): enables, IEA; IBA
